# cytidylate cyclase activity

Organism: Rattus norvegicus
Source: Gene Ontology annotations
Aspect: molecular function
Evidence codes: IDA direct assay

Catalysis of the reaction: CTP = 3',5'-cyclic CMP + diphosphate + H+.

Genes annotated directly (2):
- Gucy1a1 (guanylate cyclase 1 soluble subunit alpha 1): contributes to, IDA PMID:22122229
- Gucy1b1 (guanylate cyclase 1 soluble subunit beta 1): contributes to, IDA PMID:22122229

Identifier: GO:0047805
Parent terms: is a cyclase activity; is a phosphorus-oxygen lyase activity
